microRNA set: GGUUUUG
Species: Arabidopsis thaliana
Database: miEAA, miRBase Seed family mature

microRNAs (1):
ath-miR826b
